LymphaticEndothelialCells_Norrmen09_107genes
Homo sapiens, GeneSigDB

Table S1. Differentially expressed genes from microarray analysis of intestinal LECs (iLECs) versus dermal LECs (dLECs); comparison of expression profiles of 5 dLEC and 6 iLEC samples from different persons; Genes upregulated in iLECs

Tissue: Lymphatic Endothelial Cells
Study organism: Human
Platform: affy_U133A
Source paper: PMID 19965622, TableS1a1

Genes (100):
ACAA1, AP2S1, ARL3, ATP5MF, ATP5PD, ATRX, AURKAIP1, C19orf53, CCT7, CDC42BPA, CDK4, CFAP298, CHD1L, CMC2, COA3, COL6A1, COPS6, COX5B, CTNNBL1, DDX49, DDX56, DIMT1, EDF1, EIF3G, EIF3K,
ETFB, FIS1, GSTK1, HACL2, HAUS7, HNRNPA1, HSPA1B, HSPA9, HYPK, IK, KRT18, LAMTOR5, MAGED1, MAPK1IP1L, MRPL40, MRPS12, MRPS7, MTX1, MYDGF, NAA10, NBEAL1, NDUFA2, NDUFA7, NDUFA8, NDUFB11,
NDUFB2, NDUFB7, NDUFB8, NDUFS5, NDUFS7, NDUFV1, NFAT5, NOP56, NSDHL, OAS1, ORMDL2, PDCD5, PLAAT4, PMVK, POLR2J3, POP5, PPFIBP1, PPIA, PQBP1, PSMB3, PSMB4, PSMC3, PSMC5, PSMD4, RABGAP1,
RBFOX2, RP11-16F15.1, RP11-592N21.1, RPL13A, RPL29, RPS19, RPS21, RRBP1, SDF2L1, SNORA64, SNRPC, SPAG7, SPEN, SRRM2, SSR2, STK38, STOML2, TPR, TRIAP1, TRMT112, UBB, USP47, UXT, VAMP5, WDR83OS
